Organism: Homo sapiens
Source: DGIdb

Targets (7):
- AGTR1 (angiotensin II receptor type 1): DTC
- KDM4E (lysine demethylase 4E): DTC
- GLP1R (glucagon like peptide 1 receptor): DTC
- IDH1 (isocitrate dehydrogenase (NADP(+)) 1): DTC
- MITF (melanocyte inducing transcription factor): DTC
- HTT (huntingtin): DTC
- ATXN2 (ataxin 2): DTC

Compound: SJ000001592
